# regulation of leukocyte activation

Organism: Mus musculus
Source: Gene Ontology annotations
Aspect: biological process
Further genes annotated only to more specific terms: 610
Evidence codes: IEA electronic annotation

Any process that modulates the frequency, rate, or extent of leukocyte activation.

Genes annotated directly (3):
- Hsph1 (heat shock 105kDa/110kDa protein 1): involved in, IEA
- Hspa4l (heat shock protein 4 like): involved in, IEA
- Hspa4 (heat shock protein family A (Hsp70) member 4): involved in, IEA

Identifier: GO:0002694
Synonyms: regulation of immune cell activation; regulation of leucocyte activation
Parent terms: is a regulation of immune system process; is a regulation of cell activation
Regulates: regulates leukocyte activation
Child terms with annotated genes: negative regulation of leukocyte activation (213); positive regulation of leukocyte activation (375); regulation of myeloid dendritic cell activation (7); regulation of mast cell activation (27); regulation of macrophage activation (66); regulation of lymphocyte activation (531); regulation of neutrophil activation (8); regulation of eosinophil activation (1)
